# hematopoietic stem cell migration to bone marrow

Organism: Canis lupus familiaris
Source: Gene Ontology annotations
Aspect: biological process
Evidence codes: IEA electronic annotation

The orderly movement of a hematopoietic stem cell into the bone marrow, and its subsequent positioning within defined functional compartments in that microenvironment. A hematopoietic stem cell is a cell from which all cells of the lymphoid and myeloid lineages develop, including blood cells and cells of the immune system.

Genes annotated directly (3):
- GAS6 (growth arrest specific 6): involved in, IEA
- JAM2 (junctional adhesion molecule 2): involved in, IEA
- JAM3 (junctional adhesion molecule 3): involved in, IEA

Identifier: GO:0097241
Synonyms: hemopoietic stem cell migration to bone marrow
Parent terms: is a hematopoietic stem cell migration
